GO term: delayed rectifier potassium channel activity
Species: Drosophila melanogaster
Database: Gene Ontology annotations
Description: Enables the transmembrane transfer of a potassium ion by a delayed rectifying voltage-gated channel. A delayed rectifying current-voltage relation is one where channel activation kinetics are time-dependent, and inactivation is slow.
Identifier: GO:0005251
Parent terms: is a voltage-gated potassium channel activity
Aspect: molecular function
Evidence codes: IBA biological aspect of ancestor; IDA direct assay

Genes annotated directly (4):
- Sh (Shaker): enables, IBA
- Shab (Shaker cognate b): enables, IDA PMID:16525044
- Shaw (Shaker cognate w): enables, IBA
- Shawl (Shaw-like): enables, IBA
